Organism: Homo sapiens
Source: ChEA3 tissue library, fibroblast
Content: genes co-expressed with the factor in samples of this tissue

Co-expressed genes (300):
REPS2, TSPAN7, STUM, HOXC12, ZIC5, GUCY1A1, BMP8B, PKNOX2, TEX101, C11orf96, TDO2, IRF8, FMO1, XIRP1, RASD1, UBD, OR2I1, TGFB3, CXXC4, GSG1L, EGR3, SLAMF8, PLEK, BARX1, CHST15,
CCR1, FOSB, OLFML2B, MMP13, XXBAC-BPG181B23.6, VSIG4, MRC1, TNFSF11, LCP2, COL10A1, ATF3, POU3F3, MMP9, CD86, NOD2, KIAA1217, CCL18, SP8, FCGR3A, PNRC1, HLA-DRB4, RP11-777B9.5, SPI1, PTGDR, PI15,
NR4A3, RNASE6, C1QB, CD74, LST1, SPON1, C1QA, PTPRE, TYMP, JUN, TSPAN11, TNN, FMOD, C1QC, DTX1, FOLR2, SERPING1, NCF4, ENPEP, EPSTI1, CSRNP1, LEF1, TNFSF10, NFATC2, DLL1,
GGT5, ZFP36, GBP5, HSPA7, RNF144A, GNA15, COL6A5, NKD2, CD53, DISP2, PER1, TYROBP, BMP8A, HCK, PDZRN4, HAS1, AC006445.1, UBE2QL1, IGKV1D-16, COX4I2, HEY2, SLED1, AFAP1L2, TNFAIP3, GJB6,
SOCS3, LY86, C2, MMP7, HCAR2, CCN4, LGALS9, SASH3, IGHV1-12, SKOR2, CCL4, RP11-432M8.2, CEBPB, RP11-466P24.5, TP63, LAMC2, CX3CL1, CALML3, MMP11, ADAMTS4, HLA-V, TRAV38-1, CYP7B1, HLA-F, LAMB3,
FNDC1, GZMH, PDPN, GEM, IGHV4-34, TNS4, PFKFB3, FRG2DP, GARIN4, GUCY1B1, BHLHE40, HTRA3, EGFL6, HSPA6, TNFRSF6B, SPRR2A, EPYC, PRF1, CXCL13, PLCL1, SPARCL1, SDK1, GSC, HSPA1A, RNASE7,
LDLRAD4, HEPHL1, CEBPD, LAMA3, AC010184.1, RP11-432M8.5, RP11-578F21.4, RARRES2, LHX8, GOLM1, SFN, IGKV1-33, FGFBP1, CSF1R, GBP2, DUSP1, F5, ASPN, AEBP1, IKZF1, CXCL9, VCAM1, SPRR2D, C4A, IFNK,
SH2D2A, AC233755.1, KDM6B, IL36G, CPXM1, MAFB, CDR1, KRT5, OR5BE1P, CCR7, JUNB, AVPR1A, BST2, TTLL5, TPPP3, SELP, GPA33, F13A1, C1QTNF6, FZD10, FGD5, NR4A1, DUOXA2, CASKP1, CH17-224D4.2,
PLXDC1, ANO1, FAT2, COL17A1, SFRP2, UNC5C, RP11-629O1.3, KRT17, IGLV3-25, S100A12, OR1D4, CD3D, ACP5, KRT8P28, CYBB, CD2, CDH23, PLEKHG1, IGHV5-51, SIGLEC1, TPBGL, BHLHE41, C4B_2, FOXB2, KIF26B,
AC144838.2, EGLN3, RP11-51L5.4, TMEM95, HLA-DRA, TNFRSF21, ENPP7P9, SNX10, CH507-42P11.8, HEYL, CIMAP1B, CYTIP, FOXO1, FEZF2, HORMAD1, IGKV1D-42, AC096553.5, AC109344.1, SP6, CDH16, IL1RN, ARRDC2, SH3PXD2B, SFRP4, KLF9,
NFATC1, RNF19B, NDRG1, IGLV1-62, AC006499.5, SYT14P1, SLC45A2, GZMB, GJB3, CXCL2, SIGLEC20P, IL36A, CD1B, LAPTM5, GAS7, DNAJB1, COX6CP17, RP11-47G11.2, TRBV6-9, RP11-506K19.2, AP000358.5, RP11-154D9.1, C3, RUFY4, PKP1,
ACNATP, NFKBIA, PRDM1, RP11-407P15.2, CH507-152C13.3, RP11-466H18.1, TENM4, LGI2, VN1R38P, COL6A6, GBP1, MYF5, APOL1, CCL19, RAB11AP2, CCR5, KLK9, LL22NC03-30E12.13, OCA2, DCT, TYRP1, RP11-578F21.13, DEFB136, RP11-686D22.10, RP11-744J10.2

Transcription factor: ZFHX3 (zinc finger homeobox 3)
